Transcription factor: Esr1 (estrogen receptor 1 (alpha)) (part 5 of 6)
Species: Mus musculus
Database: UniBind robust binding sites
Method: ChIP-seq peaks with a well-placed motif match, within 1000 bases of a transcription start site; from most of the collection's experiments

Genes with a site, most supported first, continued:
Hcrtr1, Serinc2, Pum1, Taf12, Snora16a, Snhg12, ENSMUSG00000105911, Dnajc8, Ptafr, Fgr, Wasf2, Wdtc1, Slc9a1, Mir5122, Zdhhc18, Hmgn2, Ubxn11, Mtfr1l, Syf2, Srrm1, Pnrc2, Fuca1, Luzp1, Zbtb40, 1700037C06Rik,
Gm13001, Kif17, Ddost, ENSMUSG00000083326, Pla2g2c, Ubxn10, Pla2g2e, Gm52956, Mrto4, Emc1, Aldh4a1, 4933427I22Rik, Gm13016, Sdhb, Atp13a2, Arhgef19, Epha2, Slc25a34, Efhd2, Gm29367, Fhad1, Fbxo44, Fbxo2, Mtor, Tardbp,
Ctnnbip1, Mir5616, Gm13065, H6pd, Gpr157, Gm13091, Phf13, Espn, Rpl22, ENSMUSG00000090057, Wrap73, Tprg1l, Arhgef16, Pank4, Fndc10, Mrpl20, Aurkaip1, Mxra8, Mxra8os, C1qtnf12, Ttll10, Gm13648, Agrn, AW011738, Plekhn1,
Krit1, Ankib1, Cyp51, Fzd1, ENSMUSG00000105864, Gtpbp10, Steap2, Gm15730, Abcb1b, Gm5106, Crot, ENSMUSG00000099209, Gm37153, Cacna2d1, Sema3c, Magi2, 4921504A21Rik, Gm42509, Pus7, ENSMUSG00000086729, Asb10, Kmt2c, Rbm33, Rnf32, Nom1,
Cib4, Mapre3, Abhd1, Zfp512, ENSMUSG00000106950, Gpn1, ENSMUSG00000107142, AI839979, Gm10463, ENSMUSG00000107277, Prr14l, Depdc5, Fgfr3, ENSMUSG00000106896, Mxd4, Tnip2, Sh3bp2, Gm22847, Slc75a1, Gm43377, Cpz, Tbc1d14, Gm40318, Zbtb49, Lyar,
Gm7854, Fbxl5, Gm43182, Prom1, ENSMUSG00000072962, Gm42983, Gm42981, Lap3, Ncapg, 1600023N17Rik, Lgi2, Pi4k2b, Gm42640, Pgm2, C030018K13Rik, Gm43837, ENSMUSG00000097640, Klhl5, ENSMUSG00000107050, Gm43323, Commd8, Gm42571, Fip1l1, Gm42803, Mir7025,
Kdr, ENSMUSG00000089481, ENSMUSG00000087541, Rest, Polr2b, Noa1, Igfbp7, Gm43368, Slc4a4, Cox18, Albfm1, Cdkl2, ENSMUSG00000088949, Stbd1, Sowahb, Septin11, Gm43173, 2010109A12Rik, Ccni, Fras1, Gm42759, Cfap299, Hnrnpdl, Enoph1, Cops4,
ENSMUSG00000087786, Cds1, ENSMUSG00000104684, Aff1, Gbp9, Lrrc8d, Hfm1, Gm26692, ENSMUSG00000105421, Dipk1a, Zfp605, Pus1, Gm42778, Gm43119, Tfip11, ENSMUSG00000106191, Lhfpl7, ENSMUSG00000085713, Cmklr1, Gm43335, Ung, Gltp, Tchp, Ankrd13a, 4930515G01Rik,
Gm9936, 2210016L21Rik, Hnf1a, Sppl3, Cabp1, Cox6a1, ENSMUSG00000107288, 4930401G09Rik, Gm13832, Rplp0, Rab35, 1110006O24Rik, Hspb8, Fbxo21, ENSMUSG00000088085, Gm43274, ENSMUSG00000085708, Sdsl, Slc8b1, Hectd4, Gm43571, Cux2, Tctn1, Anapc7, Ift81,
P2rx7, P2rx4, Anapc5, AI480526, Cfap251, Gm42907, Lrrc43, Zcchc8, Hcar1, Vps37b, ENSMUSG00000106261, Mphosph9, Mtrfr, Cdk2ap1, Rilpl2, Tctn2, ENSMUSG00000104932, Bri3bp, Aacs, Mmp17, Septin14, Phkg1, Galnt17, Gm15627, Cldn3,
Mlxipl, Hip1, Hspb1, Pop7, 9130604C24Rik, Agfg2, Cops6, Ap4m1, Mcm7, Cnpy4, Taf6, Mblac1, Lamtor4, Pdgfa, Mad1l1, Eif3b, Chst12, Ttyh3, Iqce, Gna12, Foxk1, Wipi2, Fbxl18, Zfp12, Zfp316,
BC030343, Rac1, Cyth3, Usp42, Lmtk2, Nptx2, Arpc1a, Pdap1, Bud31, Cyp3a57, Mtus2, Gm15721, Ubl3, ENSMUSG00000087647, Gm15411, Gm43598, Kl, ENSMUSG00000097321, Gm42642, Gng11, Peg10, Sdhaf3, Gm26774, Rpa3, Gm45062,
Gpr85, Cav1, Tspan12, Gm30270, ENSMUSG00000106871, Aass, Tmem229a, Grm8, Arf5, Snd1, LOC118567373, Kcp, ENSMUSG00000097137, Tspan33, Smo, Ube2h, 1700095J07Rik, Klhdc10, 1700012C14Rik, Tmem209, Ssmem1, Cep41, 2210408F21Rik, Exoc4, ENSMUSG00000060411,
Agbl3, Nup205, Ptn, D630045J12Rik, Klrg2, Tbxas1, Gm23010, Slc37a3, Mkrn1, Gm10244, Gm26807, 2010310C07Rik, Ezh2, Zfp282, ENSMUSG00000092928, Rarres2, Gpnmb, Snx10, Hoxa10, ENSMUSG00000087670, ENSMUSG00000086946, Prr15, 9130019P16Rik, Scrn1, Crhr2,
Lsm5, Herc6, Herc3, Gm19165, Tigd2, ENSMUSG00000107968, Vmn1r36, Gadd45a, E230016M11Rik, Igkv4-72, Igkv4-71, Rnf181, Vamp5, Ggcx, ENSMUSG00000072999, Gm15402, ENSMUSG00000107440, Mrpl19, Pole4, Dok1, Loxl3, ENSMUSG00000079511, Ccdc142, Rtkn, Dctn1,
B230319C09Rik, Zfp638, Nat8f2, Nat8f4, Pcyox1, ENSMUSG00000101655, Snrnp27, Anxa4, ENSMUSG00000107780, Cnbp, ENSMUSG00000107798, Ruvbl1, Abtb1, Gm15612, Gm1965, Nup210, Gm45218, ENSMUSG00000097462, Slc25a26, Gm44100, 4930511E03Rik, Foxp1, Gm33201, Rybp, Ppp4r2,
ENSMUSG00000097834, Pdzrn3, Setmar, ENSMUSG00000083443, Ogg1, Gm15492, Camk1, Jagn1, Brk1, Atp2b2, Gm15082, Atg7, Tamm41, Tsen2, Cand2, Gm45083, Rasgef1a, Csgalnact2, Cacna1c, Adipor2, Fbxl14, Atp6v1e1, Pex26, Gm44014, Mfap5,
Slc2a3, C1s1, Lpcat3, Phb2, Emg1, Ptpn6, Grcc10, Rnu7, Mlf2, Chd4, Mir7045, Iffo1, Rad51ap1, Ferry3, Parp11, Gm42738, Tspan9, Foxm1, Rhno1, Gm10069, Clec2f, Clec2d, Gabarapl1, ENSMUSG00000097675, Borcs5,
Dusp16, Gpr19, 2810454H06Rik, Cdkn1b, Gm36582, Grin2b, Gm26653, Plbd1, H4c16, Gm43969, BC049715, Mgp, Rerg, Gm7384, Pde3a, ENSMUSG00000100707, Gm10400, Pyroxd1, Gys2, Kcnj8, Gm7457, Kras, Gm15706, Bhlhe41, Bmal2,
Mansc4, Gm44022, Tmtc1, Caprin2, Etfbkmt, Resf1, Cacng7, Rdh13, Gm24537, Tmem238, Gm44983, Ssc5d, Zfp580, Gm36371, Zfp583, Zim1, Zfp954, Zfp324, Trim28, Mzf1, Lig1, Zswim9, Kat6b-ps2, Sult2a8, Meis3,
Sae1, Gm45509, Gm44589, Slc1a5, ENSMUSG00000108671, Irf2bp1, Fbxo46, Qpctl, Snrpd2, Eml2, ENSMUSG00000097266, Polr1g, Ppp1r13l, Apoc2, Apoc4, Apoc2l, Apoc1, Apoe, Cblc, Gm16175, Gm16184, Zfp112, Zfp235, Zfp108, Zfp93,
Pinlyp, Xrcc1, Ethe1, Zfp575, Phldb3, Mir7048, B9d2, Tgfb1, Axl, Gm4290, Gm50480, Rab4b, Itpkc, Coq8b, Zfp60, Zfp780b, Rps16, ENSMUSG00000077711, Gm44710, Sirt2, Nfkbib, Lgals7, ENSMUSG00000109307, Ggn, Catsperg1,
Yif1b, 2200002D01Rik, Ppp1r14a, Dpf1, Zfp84, Zfp420, Zfp383, Lin37, Hamp, Fxyd5, Hpn, Uba2, Lsm14a, ENSMUSG00000108732, Pepd, Slc7a10, Ankrd27, Zfp507, E130304I02Rik, Gm38285, Gm44806, Gm30684, ENSMUSG00000108332, Gm44573, Zfp141,
Zfp719, Ctu1, ENSMUSG00000108783, 1700028J19Rik, 2410002F23Rik, Gm28496, Mybpc2, Pnkp, ENSMUSG00000109111, Bcl2l12, Prr12, Nosip, Prrg2, Gm45713, Flt3l, Tead2, Slc6a21, Mtag2, Gys1, Ruvbl2, ENSMUSG00000076036, Nucb1, Bcat2, ENSMUSG00000109632, Sack1e,
Uevld, Tmem86a, Gm45474, Ptpn5, Csrp3, Slc17a6, Gas2, Atp10a, Trpm1, Tm2d3, 1810008I18Rik, 4833412C05Rik, Igf1r, B130024G19Rik, Gm44688, Mctp2, Gm30075, Slco3a1, Akap13, Abhd2, ENSMUSG00000108387, Fanci, Ticrr, Mesp2, Gm44974,
Cib1, Gdpgp1, Ngrn, Man2a2, Gm44851, Cpeb1, 2900076A07Rik, Ramac, Mex3b, Tmc3, Cemip, Gm22177, Ctsc, Tmem135, Gm44995, Prss23, Eed, Ccdc90b, Gm15413, Gm15416, Gm44633, Clns1a, Rsf1os2, Aqp11, Lrrc32,
ENSMUSG00000109559, Neu3, Lipt2, Pgm2l1, Gm34821, Ucp2, Rab6a, Fam168a, Xntrpc, Xndc1, Pgap2, Nup98, Trim68, Trim6, Rrp8, Ilk, Taf10, Tmem41b, Swap70, ENSMUSG00000099803, ENSMUSG00000109749, Irag1, ENSMUSG00000085049, Spon1, Insc,
ENSMUSG00000030664, Sox6, Acsm5, Acsm1, Thumpd1, Anks4b, Scnn1g, Cog7, Gm44987, Aqp8, Zkscan2, Xpo6, Rabep2, Cln3, Tlcd3b, Fimp1, Pagr1a, Pagr1b, Cd2bp2, Mylpf, Tbc1d10b, Itgal, Zfp747l1, Zfp764l1, Zfp689,
B130055M24Rik, Prr14, Phkg2, Gm28198, Bcl7c, Mir762, Hsd3b7, Bckdk, Rusf1, Bag3, Pstk, Ctbp2, Gm45671, Mir1962, Gm9358, Cfap46, Mir202, ENSMUSG00000085354, Mir7686, Zfp511, Tubgcp2, Fuom, Ifitm3, Tmem80, Deaf1,
Cd151, Gm10575, Ap2a2, Mob2, ENSMUSG00000083812, Tspan32os, Tssc4, Gm38321, Kcnq1ot1, Gm44732, Cdkn1c, Mrgpre, Arhgef18, Xab2, Pet100, Arglu1, Mir7654, Nalf1, ENSMUSG00000105098, Gm45044, Rab20, Naxd, Spaca7b, ENSMUSG00000109582, Gm15348,
Atp11a, F7, Proz, Tfdp1, Rasa3, Champ1, Fbxo25, Gm37844, Gm45677, 2610005L07Rik, Ckap2, Dkk4, Ap3m2, ENSMUSG00000054822, Sfrp1, ENSMUSG00000109237, Plekha2, ENSMUSG00000110148, Gm45237, Pomk, Fnta, Dusp26, Tti2, Snord13, Wrn,
Purg, ENSMUSG00000054247, ENSMUSG00000109773, Eri1, Mfhas1, 5430403N17Rik, Prag1, ENSMUSG00000110116, ENSMUSG00000110321, Gm35520, Lonrf1, AI429214, Tusc3, Slc7a2, F11, Tlr3, Sorbs2, Pdlim3, Gm30931, Cenpu, Irf2, Gm16675, Aga, Spcs3, Wdr17,
Fbxo8, Cep44, Klhl2, Tma16, Nat2, Gm22018, Gm20422, Lpar2, Gm25906, ENSMUSG00000079033, Homer3, Klhl26, Tmem59l, Rex1bd, Fkbp8, Gm45546, Gdf15, Pik3r2, ENSMUSG00000100691, Babam1, Abhd8, Dda1, Gtpbp3, Mvb12a, Zfp882,
Tpm4, Fam32a, Ap1m1, Klf2, Sin3b, Hmox1, Tmem184c, Gm45714, Smad1, Gm45602, Rnf150, Tbc1d9, ENSMUSG00000074228, Gm45823, Tecr, Gipc1, Adgre5, Asf1b, Gm10644, Zswim4, D8Ertd738e, Yju2b, Trmt1, Gadd45gip1, Calr,
ENSMUSG00000087685, Syce2, Junb, Trir, Zfp791, ENSMUSG00000110386, Vps35, Orc6, Zfp423, Cnep1r1, Cyld, Chd9, Rpgrip1l, Fto, Gm45427, ENSMUSG00000090778, Ces1e, Gm45764, Slc12a3, Gm15889, ENSMUSG00000097194, Cpne2, Polr2c, Gm31036, Kifc3,
Setd6, Gm45843, Ces2a, Ces2e, Cbfb, E2f4, Ripor1, Ctcf, Nutf2, ENSMUSG00000110586, Lcat, Utp4, Chtf8, Derpc, Sntb2, Pdf, Nob1, Wwp2, Zfhx3, Ist1, Ap1g1, Zfp612, Mtss2, St3gal2, ENSMUSG00000118613,
Pdpr, ENSMUSG00000084808, Wdr59, Ldhd, Cfdp1, Tmem231, Wwox, Gan, Sdr42e1, Taf1c, Cotl1, Gins2, ENSMUSG00000097773, Clmb, ENSMUSG00000104484, Fbxo31, Gm27030, Klhdc4, ENSMUSG00000077421, ENSMUSG00000110631, ENSMUSG00000097812, Cbfa2t3, Sult5a1, ENSMUSG00000096037, Rhou,
Gm45865, Rab4a, Abcb10, Cog2, 2310022B05Rik, ENSMUSG00000110498, Gm26397, Cwf19l2, Gucy1a2, Casp12, Pdgfd, Cfap300, Gm17571, Mtmr2, Endod1, Cwc15, Kdm4d, Mre11a, Ankrd49, Panx1, Shfl, Eif3g, ENSMUSG00000097439, Gm39302, Dnm2,
Elof1, ENSMUSG00000111856, Zfp810, Anln, Gm10701, Gm25346, Glb1l2, Vps26b, Ncapd3, St14, Nfrkb, Rpusd4, Sir2l1, Ccdc15, ENSMUSG00000111726, Gm36435, Arhgef12, Oaf, Gm47542, C2cd2l, Vps11, Mir7085, Bcl9l, Cxcr5, Gm47238,
Treh, Gm24166, Ube4a, Bace1, Sidt2, Apoc3, 4930448E22Rik, Nnmt, Zbtb16, Bco2, Il18, Tex12, Alg9, Mir34c, Btg4, 4933407I05Rik, Gm6980, Slc35f2, Hykk, Rcn2, Cimap1c, Snx33, Snupn, Ptpn9, Man2c1,
Man2c1os, Islr2, Tle3, ENSMUSG00000074256, Paqr5, Anp32a, Rpl4, Zwilch, Snapc5, Rab11a, Dpp8, ENSMUSG00000095738, Cilp, Pdcd7, Rasl12, Zfp609, Snx1, BC050972, Rab8b, Lactb, ENSMUSG00000098294, Prtg, Gm44503, Dnaaf4, Tmod2,
Lrrc1, ENSMUSG00000099094, Gm47789, Gsta2, Slc17a5, Filip1, Rasgrf1, Paqr9, Atr, 1700065D16Rik, Xrn1, ENSMUSG00000097777, ENSMUSG00000056418, ENSMUSG00000101615, Rbp2, Copb2, ENSMUSG00000051074, Mras, Gm37553, ENSMUSG00000100807, Trf, Gm37563, Atp2c1, Pik3r4, Col6a6,
Col6a4, Glyctk, Hemk1, Nprl2, Cyb561d2, Hyal3, Naa80, Sema3b, Slc38a3, ENSMUSG00000088955, Apeh, Gm25456, Ccdc71, Lamb2, ENSMUSG00000092915, Mir191, Slc26a6, Uqcrc1, Pfkfb4, Gm38004, ENSMUSG00000025646, Ptpn23, Nradd, Ccdc12, Gm42470,
4930520O04Rik, Glb1, Tmppe, Cnot10, Rbms3, Gm17396, Gm2415, Gm16295, Acaa1b, Xirp1, Slc25a38, Gm24044, Eif1b, D830035M03Rik, Gm39460, Ulk4, ENSMUSG00000110863, Vipr1, Lyzl4, Sec22c, Ss18l2, Gask1a, Gm47134, ENSMUSG00000097322, Zfp660,
Exosc7, Zdhhc3, Limd1, Fyco1, 2010315B03Rik, Prickle3, Gm14703, Gpkow, Slc35a2, Pqbp1, Timm17b, Wdr13, Rbm3, Rbm3os, Ebp, Ftsj1, Bcor, Gm14636, Usp11, Elk1, Wdr44, Dock11, Pgrmc1, Akap17b, Sowahd,
Rpl39, Ndufa1, Rnf113a1, Lamp2, Cul4b, Mcts1, C1galt1c1, Xiap, Stag2, Zdhhc9, Utp14a, Elf4, Zfp280c, Gpc4, Phf6, ENSMUSG00000087365, Ints6l, Snord61, F9, Atp11c, Trex2, Pdzd4, Irak1, Mir718, Mir5132,
Mecp2, Emd, Gdi1, Plxna3, Lage3, F8, Fundc2, Mtcp1, Brcc3, Cmc4, Pls3, Tbl1x, Dmd, Maged1, Gspt2, Amer1, Las1l, Msn, Eda2r, Ar, Nono, Pin4, Hdac8, Zdhhc15, Pbdc1,
Cypt2, Rtl3, Chmp1b2, Tent5d, Brwd3, 2810403D21Rik, Hmgn5, Zfp711, Chm, Diaph2, Timm8a1, Rpl36a, Armcx1, Armcx2, Nxf2, Zmat1, Rnf128, Tsc22d3, Nxt2, Tmem164, Gm15087, Apex2, Gm15149, Huwe1, Kdm5c,
Tspyl2, Acot9, Sms, Mbtps2, Rps6ka3, Bclaf3, Sh3kbp1, Map3k15, Phka2, Cdkl5, Rai2, Reps2, Rbbp7, Ca5b, Siah1b, Gpm6b, Tmsb4x, Gm37329, Xkr4, Tcea1, Rgs20, Gm29520, Snord87, Gm37409, Eya1,
ENSMUSG00000088943, 4930444P10Rik, Tmem70, Crispld1, Gm16070, Mcm3, Gm24171, Gm28064, Gm16327, B3gat2, Fam135a, Gm37580, Rab23, Amer3, ENSMUSG00000045815, Arhgef4, Lman2l, Cnnm4, Gm37909, Ankrd23, Cracdl, Mir6349, Snord89, ENSMUSG00000102471, Creg2,
Gm37347, ENSMUSG00000102676, Gm29041, Ercc5, Dnah7b, Gm28320, Gm17767, Gm37535, Gm28055, Gm28323, Mfsd6, Ormdl1, Pms1, Gm28778, Ankrd44, ENSMUSG00000061863, Satb2, Gm17234, Aox1, Aox4, Als2, Cdk15, Gm973, Wdr12, ENSMUSG00000088973,
ENSMUSG00000085965, Gm37198, Nrp2, Ino80d, Ino80dos, Adam23, Cryge, Gm28845, Map2, Lancl1, Ikzf2, Gm4319, Mreg, Marchf4, ENSMUSG00000098697, 6030407O03Rik, Gm29358, Tmbim1, Catip, Mir375, Gm15841, Ihh, Gm15179, Inha, Epha4,
Gm28386, ENSMUSG00000099364, Scg2, Mrpl44, Cul3, ENSMUSG00000099771, Gm36999, ENSMUSG00000100432, Mir8096, 9930111H07Rik, Gm28884, Spata3, Pde6d, Gm29374, Inpp5d, Gm25395, Scarna6, Gm38365, ENSMUSG00000095942, Gm15375, Ugt1a6b, Ugt1a5, Gm52972, Gm15368, Ugt1a1,
Hjurp, Ackr3, Col6a3, Erfe, Gm28382, Gm29101, Or6b2, Otos, Mir149, Ankmy1, Rnpepl1, 5033417F24Rik, Mab21l4, Crocc2, Stk25, Gm28536, Bok, Ppip5k2, Rnf152, Gm17634, ENSMUSG00000100247, Gm28466, Gm23497, Ptpn4, ENSMUSG00000101224,
Gm17973, Cfap221, Gm37174, Ddx18, Gm23734, ENSMUSG00000099760, C4bp, Gm25549, Eif2d, Gm28914, Gm29103, Slc60a1, Cdk18, Gm29629, Klhdc8a, Nuak2, Nfasc, Gm22609, Lrrn2, Pik3c2b, Ppp1r15b, Gm26616, Snrpe, Chit1, Ppfia4,
ENSMUSG00000101955, Syt2, Gm26783, Gm28277, Ipo9, ENSMUSG00000054412, Lad1, Igfn1, Inava, ENSMUSG00000099337, ENSMUSG00000097448, Nr5a2, Gm26979, ENSMUSG00000102277, ENSMUSG00000085361, Aspm, Cfhr1, Cfhr2, Kcnt2, Gm37777, Pla2g4a, Ptgs2os2, Prg4, Hmcn1, Lamc2,
Rgs16, Gm28286, A830008E24Rik, Gm29282, Mr1, Acbd6, Gm38038, Fam163a, Gm37648, Ralgps2, ENSMUSG00000101905, ENSMUSG00000049881, Rasal2, Gm7430, Gm36975, Serpinc1, Gm37729, Klhl20, 2810442N19Rik, Myoc, Fmo2, Scyl3, Gm16587, F5, Gm16548,
ENSMUSG00000103383, 4930568G15Rik, Adcy10, ENSMUSG00000103242, ENSMUSG00000102363, Gm37856, Gm37469, Nuf2, Rgs5, Rgs4, Ddr2, Olfml2b, Fcgr2b, Nr1i3, Tstd1, Gm37950, Atp1a4, Pigm, Slamf8, Apcs, Ifi204, Or10aa3, Fmn2, Grem2, ENSMUSG00000104343,
Rgs7, Gm37106, Gm26801, Desi2, Cdc42bpa, ENSMUSG00000104520, Itpkb, ENSMUSG00000055676, Stum, Gm37267, Ephx1, Gm16547, Gm37664, 1700047M11Rik, Trp53bp2, ENSMUSG00000073482, Gm37542, Tlr5, Aida, Brox, Hlx, Slc30a10, Gm2061, Gm37272, ENSMUSG00000104394,
Cenpf, Ptpn14, Prox1, Prox1os, Vash2, Tatdn3, Nsl1, ENSMUSG00000103114, Gm37432, Kcnh1, A730013G03Rik, Sertad4, Gm15867, Gm38036, Cd34, ENSMUSG00000103867, Mir29c, Gm37887, ENSMUSG00000099208, Iyd, Ulbp1, Nup43, Katna1, Zc3h12d, Zc2hc1b,
Gm24343, Gm48844, Gm47710, ENSMUSG00000110938, ENSMUSG00000110958, Map7, Aldh8a1, Gm48386, ENSMUSG00000097107, ENSMUSG00000112397, Vnn3, Vnn1, Moxd1, Gm15271, Enpp3, ENSMUSG00000089048, Akap7, Smlr1, Gm29571, L3mbtl3, Rnf146, Gm30698, Rspo3, Tpd52l1, Clvs2,
Gm15939, Rsph4a, Gm47485, ENSMUSG00000046463, ENSMUSG00000096080, Gm31378, Ccn6, ENSMUSG00000111055, Mfsd4b2, ENSMUSG00000038491, Fig4, Ak9, Ccdc162, ENSMUSG00000111293, ENSMUSG00000111171, Gm47857, ENSMUSG00000111377, Qrsl1, Rtn4ip1, Crybg1, Gm35028, ENSMUSG00000076282, Popdc1, Gm47580, ENSMUSG00000112376,
Cep85l, Gm47641, Msl3l2, Gja1, Gm7001, Fabp7, LOC100504180, Gm53043, Pla2g12b, ENSMUSG00000091184, Spock2, Chst3, Cdh23, Pcbd1, Gm48074, Gm48086, D830039M14Rik, Gm47595, Aifm2, Macroh2a2, Col13a1, Fam241b, Hk1, Hk1os, Srgn,
Stox1, ENSMUSG00000088674, Gm25862, Dna2, Atoh7, Mypn, ENSMUSG00000112619, Tmem26, Cdk1, ENSMUSG00000052426, Fam13c, Gm48023, Gm15647, Adora2a, ENSMUSG00000055872, Susd2, Derl3, Mmp11, ENSMUSG00000085468, Col18a1, ENSMUSG00000112818, Krtap12-23, Lrrc3, Aire, Dnmt3l,
ENSMUSG00000112641, Mir6410, ENSMUSG00000112224, ENSMUSG00000099247, Syde1, ENSMUSG00000112021, 2610008E11Rik, Gm47015, Shc2, Gm47163, Hcn2, Fgf22, Fstl3, Plppr3, Fam174c, Atp8b3, Amh, ENSMUSG00000053603, ENSMUSG00000085779, Nmrk2, Tjp3, Tbxa2r, Tektip1, Gm16104, Tle5,
Zfp873, ENSMUSG00000112110, Zfp938, Gm4924, Appl2, 1500009L16Rik, Ric8b, Ascl4, Timp3, Syn3, Gm19989, Gm16271, Ascl1, Pah, Gm30073, Gm16235, Utp20, Gas2l3, Nr1h4, Slc17a8, Mir1931, Elk3, Hal, Gm48126, Plxnc1,
2310039L15Rik, Gm47671, ENSMUSG00000112289, Gm47719, Gm47718, Gm33543, ENSMUSG00000094523, Gm8633, ENSMUSG00000112082, Gm34983, Slc6a15, Tmtc2, Gm15663, Lin7a, Otogl, Gm29685, E2f7, ENSMUSG00000112246, Gm30262, ENSMUSG00000112430, Glipr1, ENSMUSG00000096357, Slc35e3, ENSMUSG00000112535, Gm38403,
Gm33677, ENSMUSG00000112871, ENSMUSG00000112539, Avpr1a, Gm36208, Gm47862, Gm30539, Gm47972, Avil, Gm23664, Dtx3, F420014N23Rik, Arhgap9, Gli1, Rdh9, Rdh16, Rdh16f2, Spryd4, Apon, Rps26, Ikzf4, Gm26876, Dgka, Mmp19, Tmem198b,
Gdf11, Rdh5, Tmt1b, ENSMUSG00000097691, Gm31793, Pik3ip1, Gm12592, Rnf185, 8430429K09Rik, Smtn, ENSMUSG00000084310, Sec14l2, Lif, Gm11032, Gm11963, Nacad, Wap, Ramp3, Gm11982, Ccdc201, Grb10, Cobl, 8430419K02Rik, 4933406G16Rik, Gm12034,
Aftph, Gm23582, Wdpcp, Mdh1, B3gnt2, ENSMUSG00000092626, Fam161a, Efemp1, Gm12094, Eml6, Gm8098, ENSMUSG00000087474, ENSMUSG00000083990, Psme4, Gpr75, Stc2, Bod1, Gm12107, Rhbdf1, Hbq1b, Fbxw11, Ranbp17, Kcnmb1, Dock2, ENSMUSG00000082309,
Mir103-1, Gabra1, Pttg1, Slu7, Il12b, ENSMUSG00000092889, 4930597A21Rik, Thg1l, Sox30, Gm12165, Med7, Sgcd, Trim7, Gm26542, Cby3, Gm12200, Grm6, Gm12660, Zfp454, Zfp2, Gm39822, Ppp2ca, ENSMUSG00000093006, Zcchc10, Leap2,
Gm12212, ENSMUSG00000049427, ENSMUSG00000082271, ENSMUSG00000082380, Acsl6, ENSMUSG00000093341, ENSMUSG00000082180, Sap30l, Gm12249, Gjc2, ENSMUSG00000093572, Zfp867, Or2b11, Med9, Med9os, Aldh3a1, Prpsap2, Gm12273, Adora2b, Trpv2, ENSMUSG00000085762, Gm12281, Zfp286, Fbxw10, ENSMUSG00000086677,
Hs3st3b1, Cox10, ENSMUSG00000087497, Myocd, ENSMUSG00000087058, Gas7, Usp43, Ntn1, Myh10, Snord118, Gm12306, Aloxe3, Efnb3, Atp1b2, Shbg, Gm12309, Sox15, Senp3, Tnfsf13, Tnfsfm13, Tnfsf12, Nlgn2, Tmem256, Kctd11, Ybx2,
Slc2a4, Cldn7, Ctdnep1, Elp5, ENSMUSG00000105100, Dvl2, Dlg4, Slc16a11, Gm21988, Rnasek, Alox12e, Mir7115, Gm12320, Smim48, Ggt6, Spns2, Gm12712, Camkk1, 4732414G09Rik, Mettl16, Mir6926, Gm28180, Rtn4rl1, Mir22, Tlcd2,
ENSMUSG00000109715, Crk, Doc2b, Liat1, Trarg1, Ankrd13b, Gm10277, Pipox, Rpl23a, ENSMUSG00000065676, Gm3948, Aldoc, Slc13a2os, Gm11195, D11Bhm181e, Gm17235, Lgals9, Gm44787, Rab11fip4os2, Gm24454, ENSMUSG00000086971, ENSMUSG00000109297, Gm17268, Ccl7, Gm38577,
Slfn5, ENSMUSG00000082726, Slfn3, Rasl10b, Mmp28, Ccl9, Hnf1b, ENSMUSG00000085235, Ddx52, Acaca, Ca4, Mir5110, Tbx2, 2610027K06Rik, ENSMUSG00000069785, Brip1, Brip1os, Ska2, Prr11, ENSMUSG00000096205, ENSMUSG00000088184, Septin4, Rnf43, Gm11505, Gm15892,
ENSMUSG00000108634, Elobl, Nog, Ankrd40cl, Cacna1g, Gm11541, Ppp1r9b, Dlx4, Dlx4os, Gm9796, Abi3, Gngt2, Hoxb9, ENSMUSG00000075589, Hoxb2, Mrpl10, Lrrc46, Tbkbp1, Cwc25, Fbxo47, Gm11630, ENSMUSG00000093013, Arl5c, Ppp1r1b, ENSMUSG00000085955,
Gm22059, Thra, Rapgefl1, ENSMUSG00000064491, Top2a, Ccr7, Krtap2-4, Krtap2-20, Krtap16-1, Gm12347, Stat5b, Atp6v0a1, Aoc3, Gm11618, ENSMUSG00000076227, ENSMUSG00000082478, Rundc1, Gm27029, Ptges3l, Rpl27, Rnd2, Nbr1, Brca1, Nags, Mir6930,
ENSMUSG00000086283, Meioc, C1ql1, 2410004I01Rik, Gosr2, C130046K22Rik, ENSMUSG00000082706, Gm11662, Ace, Gm11651, Kcnh6, Prr29, Tex2, Kpna2, Gm11714, Cacng4, ENSMUSG00000087184, ENSMUSG00000084978, Gm11656, Apoh, Gm11684, Abca8b, Abca8a, Abca9, Slc39a11,
Gm11693, Cdc42ep4, Sdk2, Kif19a, Hid1, Nt5c, Sumo2, Nup85, Smim5, Erln, Recql5, Sap30bp, Unc13d, Galr2, Gm11742, Snhg16, Snord1c, St6galnac2, Mxra7, ENSMUSG00000098792, Gm11729, Gm11724, Afmid, Tk1, Cep295nl,
Lgals3bp, ENSMUSG00000085548, Gm11752, Sgsh, Slc26a11, Rnf213, Nptx1, Gm11762, Gm11766, 0610009L18Rik, Actg1, Tspan10, Sirt7, Mir6936, Pycr1, Rac3, Fn3k, Qtgal, Kif3c, Dnmt3aos, Efr3b, Cenpo, Ptrhd1, Gm31938, Mfsd2b,
Apob, Gm48075, BC106175, Slc7a15, Gm48792, Platr19, Mir6387, Gm48227, Nol10, ENSMUSG00000114024, 5730507C01Rik, Gm48398, Gm19196, Cys1, Rsad2, Sox11, Sntg2, Lamb1, Gm18726, Gm19056, Gm18622, Agr3, ENSMUSG00000113933, Gm47375, Lrrn3,
ENSMUSG00000112795, Gm15901, G2e3, Coch, Dtd2, 1700031P21Rik, ENSMUSG00000095590, Mettl28, Srp54a, Insm2, Brms1l, Pax9, ENSMUSG00000089894, Foxa1, Rpl21-ps3, Gm24066, Gm4806, Dnaaf2, Klhdc2, Gm47290, Gm48866, Gm46355, Gm47556, ENSMUSG00000113143, Gm48143,
4930447C04Rik, Six4, Gm11042, ENSMUSG00000113031, Kcnh5, Rhoj, ENSMUSG00000112784, Ppp1r36, AI463170, Pals1, Arg2, Rad51b, Zfyve26, ENSMUSG00000112545, Gm47765, Gm47767, Galnt16, ENSMUSG00000097801, Gm26796, Slc10a1, Smoc1, Mir3067, Pcnx1, Acot1, Gm47943,
Acot3, Gm40474, Gm47447, Gm46369, Mlh3, Gm47817, ENSMUSG00000113249, Tgfb3, Gm48008, Ift43, ENSMUSG00000098423, Gm8504, Gm22004, Vash1, Angel1, Ism2, ENSMUSG00000113011, Nrxn3, Gm21051, Gm18749, Gm47138, Gm47196, Gm19951, Gm48771, Gpr68,
Tc2n, Fbln5, ENSMUSG00000090185, Ddx24, Ifi27l2b, Serpina1b, Serpina1d, Serpina1a, ENSMUSG00000093356, ENSMUSG00000091573, Serpina3m, ENSMUSG00000021101, Clmn, Gm28875, Vrk1, Bcl11b, Gm47980, Mir3071, Mir432, Mir136, ENSMUSG00000112940, ENSMUSG00000113361, Gm48632, Traf3, Aspg,
E330035G20Rik, A530016L24Rik, Inf2, Akt1, 9230104M06Rik, Pacs2, Ighg2c, Ncapg2, D430020J02Rik, Ptprn2, Sp8, Tmem196, ENSMUSG00000113259, Calml3, ENSMUSG00000110055, Akr1e1, ENSMUSG00000094772, Gm46401, Gm47514, Chrm3, Gm47406, Edaradd, B3galnt2, Ggps1, Arid4b,
Gm48503, Gm48502, Cdk13, Vps41, Elmo1, H2ac13, H2bc13, H3c10, H4c12, Gm11292, H3c7, H2bc9, H4c6, H2bc7, H4c4, Hfe, H3c1, Slc17a2, Carmil1, Cmah, Gpld1, Gm47172, Gm11365, Agtr1a, Gm22330,
Foxc1, D930007J09Rik, Serpinb1c, Gm11382, Gm11384, Serpinb6c, Gm17084, Gm47152, Gm47151, Eci3, Gm40910, Gm47217, Rpp40, Gm48746, Gm48770, ENSMUSG00000100760, Gm40915, ENSMUSG00000114828, Gm46411, ENSMUSG00000098481, Bmp6, ENSMUSG00000114866, Gm47348, Gm47352, ENSMUSG00000088527,
Gm26064, Gm47683, ENSMUSG00000112983, Gm2233, ENSMUSG00000113458, Rnf144b, Gm48581, A330048O09Rik, ENSMUSG00000095214, Phf2, ENSMUSG00000086889, Wnk2, Ecm2, Gm48052, ENSMUSG00000113888, Gm22199, Gm47554, Shc3, Gm22806, Sema4d, ENSMUSG00000113399, Syk, ENSMUSG00000113737, E130119H09Rik, Sfxn1,
Hrh2, Tspan17, Slc34a1, F12, Prr7, B4galt7, Ddx46, ENSMUSG00000110477, Fbxl21, Tgfbi, Rpl13-ps2, Gm34354, Naa35, Golm1, A530065N20Rik, Gas1, Gm48488, Gm35333, ENSMUSG00000114663, ENSMUSG00000113257, Ptch1, ENSMUSG00000113459, Gm30709, Gm47123, Zfp458,
Zfp429, ENSMUSG00000044081, Zfp65, Zfp85, Zfp493, Zfp273, Fastkd3, Mtrr, Ice1, Gm36529, D730050B12Rik, Gm48000, Nkd2, Zfp72, Zfp825, Gm49763, Gm5626, Gm47470, Mctp1, Slf1, 2210408I21Rik, Edil3, Acot12, 4833422C13Rik, AW495222,
Aggf1, Iqgap2, Poc5, Gfm2, Nsa2, ENSMUSG00000097932, ENSMUSG00000114425, Gm5086, ENSMUSG00000092116, Gm48050, Gm35215, ENSMUSG00000114414, Gm807, Zfp366, Rad17, ENSMUSG00000052293, ENSMUSG00000078941, Cenph, Gm2534, Gm36994, Gm47533, Gm54655, Gm47851, Cwc27, Srek1ip1,
Rnf180, Kif2a, 3830408C21Rik, AI197445, Elovl7, Depdc1b, ENSMUSG00000090358, ENSMUSG00000098836, ENSMUSG00000099323, ENSMUSG00000086201, Gm15286, Map3k1, ENSMUSG00000085204, Gm15326, Gm47850, Mcidas, Mir449c, Cdc20b, Gm47464, ENSMUSG00000093072, Itga2, Parp8, Gm18945, 4833420G17Rik, Gm2897,
Gm3558, ENSMUSG00000072723, Gm26661, Abhd6, ENSMUSG00000114532, Gm8416, Cfap20dc, 4930455B14Rik, Hmgb3-ps, Fhit, Ptprg, Cep15, Gm49355, Gm48860, ENSMUSG00000114789, ENSMUSG00000114586, Gm48312, Gm6773, Gm22499, D14Ertd670e, Gm48339, Nudt13, Ecd, Fam149b, ENSMUSG00000114937,
Plau, Dusp29, Zfp503, Dlg5, Polr3a, Gm47921, Mir3075, ENSMUSG00000104183, Zcchc24, Gm18578, Wnt5a, ENSMUSG00000097002, Cacna1d, Mir3076, ENSMUSG00000114553, Rft1, Itih4, Itih3, Nt5dc2, Sema3g, ENSMUSG00000115311, Gm49252, Gm49308, ENSMUSG00000115523, Arhgap22,
Gm30556, Gm17110, Ldb3, A930038B10Rik, Gm49032, Gm49034, Mat1a, Gm49087, Gm15765, Txndc16, Gpr137c, Gm15221, Gm48912, 4933425B07Rik, Gm49319, Gm18811, Gm41148, Gm35360, Gm49310, Gm49307, ENSMUSG00000114991, Tmem260, 4930572G02Rik, Armh4, Tlr11,
Klhl33, ENSMUSG00000115312, Rnase11, Rnase4, Ang, ENSMUSG00000114985, Rnase13, Arhgef40, Or5au1, Supt16, ENSMUSG00000097533, Sall2, Gm26328, ENSMUSG00000104658, Traj12, Traj11, Traj2, Traj1, Slc7a7, ENSMUSG00000096030, 4931414P19Rik, Psmb5, Cdh24, Gm17606, Rnf212b,
Thtpa, Irf9, Mdp1, Gmpr2, Nedd8, Cideb, Nfatc4, Cma2, Parp4, Cryl1, Fgf9, Gm19716, Gm47694, 4930556J02Rik, Gm37820, Gm4131, Gm5802, ENSMUSG00000114571, Defb30, Neil2, Mtmr9, Clu, Trim35, 1700001G11Rik, ENSMUSG00000114697,
ENSMUSG00000114396, R3hcc1, Egr3, ENSMUSG00000077577, Fhip2b, Gfra2, Mlnr-ps, Rb1, Esd, Rubcnl, Lrrc63, ENSMUSG00000089733, Cpb2, Enox1, ENSMUSG00000092774, Zfp957, Mtrf1, Olfm4, Pcdh17, Pcdh9, ENSMUSG00000115242, Klf5, ENSMUSG00000053821, ENSMUSG00000114980, Ednrb,
Rbm26, Gpc6, Gpr180, Sox21os1, Mir6391, ENSMUSG00000097903, Zic2, 2610035F20Rik, Ggact, 4930594M22Rik, Nalcn, Card6, Fyb1, Ranbp3l, Ugt3a2, Ugt3a1, Prlr, Dnajc21, Gm29742, C1qtnf3, Adamts12, ENSMUSG00000115441, ENSMUSG00000095516, Cdh6, Gm5468,
Gm8472, Ankrd33b, Gm49300, ENSMUSG00000068964, Cct5, Atpsckmt, Tspyl5, ENSMUSG00000115685, Rida, Pop1, Osr2, Vps13b, Mir599, ENSMUSG00000115040, Polr2k, Spag1, ENSMUSG00000115811, Gm49282, Grhl2, Gm16136, Gm24833, Gm35019, Gm8705, Baalc, Dpys,
Abra, Mir1907, Samd12, Gm9920, Mtbp, Mrpl13, Sntb1, ENSMUSG00000084485, Gm7691, Zfp572, Washc5, Nsmce2, Gm19510, ENSMUSG00000099295, ENSMUSG00000115646, Gm27153, Tg, Gm17140, Sla, Khdrbs3, Ptp4a3, Slurp2, ENSMUSG00000101132, Ly6c1, Ly6c2,
9030619P08Rik, Ly6h, Zfp41, Gm9568, Gfus, Iqank1, Eppk1, ENSMUSG00000088128, Parp10, ENSMUSG00000115946, Dgat1, Slc39a4, Vps28, Lrrc24, Zfp7, Gm49527, Pvalb, Gm26329, ENSMUSG00000084864, Pdxp, Gm10865, Dmc1, Gm24204, Syngr1, ENSMUSG00000115962,
Gm8375, Rps19bp1, Gm31369, Gm49512, 8430426J06Rik, Rbx1, Ep300, ENSMUSG00000080527, ENSMUSG00000103520, Gm49502, Cyp2d11, ENSMUSG00000098677, Cyp2d10, ENSMUSG00000098722, Gm19267, ENSMUSG00000098901, ENSMUSG00000116219, ENSMUSG00000098867, ENSMUSG00000118516, Nfam1, ENSMUSG00000116416, Bik, Tspo, Parvb, Parvg,
Nup50, Fbln1, Gm23737, Mapk11, Plxnb2, Cimap1b, Mapk8ip2, Arsa, Abcd2, Slc2a13, Pdzrn4, Gxylt1, Gm26371, ENSMUSG00000116237, Gm49445, Adamts20, 4833422M21Rik, Pced1b, Amigo2, Slc48a1, Hdac7, Wnt10b, Ddn, ENSMUSG00000097414, Tuba1a,
Gm49450, Dnajc22, Bcdin3d, ENSMUSG00000096448, Racgap1, Cers5, Gm49495, ENSMUSG00000116311, Tmt1a, Tmt1a3, Tmt1a2, Methig1, Gm49492, 1110013H19Rik, Galnt6, Tmdd1, Ankrd33, Acvrl1, Mir6962, Gm49501, Gm49424, Krt4, Soat2, Itgb7, Map3k12,
Npff, Hoxc13, Hotair, ENSMUSG00000098572, D930007P13Rik, Nfe2, Ppp1r1a, Nlrc3, Tfap4, Nmral1, Cdip1, Sec14l5, ENSMUSG00000095347, ENSMUSG00000087168, Tekt5, Tvp23a, Gm38619, Mir193b, Cep20, Ppm1f, Sdf2l1, Rimbp3, Serpind1, Aifm3, P2rx6,
Lrrc74b, Smpd4, Scarf2, ENSMUSG00000116777, Ess2, Tango2, Cdc45, Ufd1, Camk2n2, Clcn2, Thpo, Gm22741, Crygs, Gm30505, Hrg, Snord2, Gm6630, St6gal1, BC106179, ENSMUSG00000088862, Masp1, Gm45338, Bcl6, Gm37419, Gm49518,
Gm41434, Mir28a, AU015336, ENSMUSG00000089705, Ccdc50, Plaat1, Tmem44, Lsg1, ENSMUSG00000116570, Gm49757, Gm49756, Gm49736, Gm15743, ENSMUSG00000116793, Nrros, Gm15829, Ccdc14, E130310I04Rik, Sema5b, Gm49730, Parp14, Parp9, Dtx3l, Kpna1, Gm23080,
Iqcb1, Hcls1, Gpr156, Cfap91, Pla1a, Gm15953, B4galt4, Gramd1c, Cfap44, Ccdc80, Gm49585, Gm18694, Alcam, ENSMUSG00000116999, Crybg3, Pros1, Cxadr, Mir155hg, Jam2, Mis18a, ENSMUSG00000085337, Kcne2, ENSMUSG00000097139, Mir802, Cldn14
